GO term: maintenance of location
Species: Mus musculus
Database: Gene Ontology annotations
Description: Any process in which a cell, substance or cellular entity, such as a protein complex or organelle, is maintained in a location and prevented from moving elsewhere.
Identifier: GO:0051235
Synonyms: maintenance of localization
Parent terms: is a localization
Child terms with annotated genes: maintenance of protein location (67); maintenance of location in cell (76); maintenance of protein complex location (3)
Aspect: biological process
Evidence codes: IMP mutant phenotype

Genes annotated directly (1):
- Mfsd8 (major facilitator superfamily domain containing 8): acts upstream of or within, IMP PMID:27654426

Further genes annotated to more specific terms (82):
Adcy6 Akap9 Akt1 Ank3 Apoe Arhgap21 Arl2 Arl2bp Aspm Atp2a1 Bard1 Bbs4 Cav1 Ccdc88a Cd4 Cdk5 Chrd Ciz1 Cog7 Csprs Dbn1 Epg5 Erlec1 Fam76b Fkrp
Frey1 Gja1 Golph3 Gpsm2 Grik5 Grk2 Hdac3 Hk1 Hk2 Hnrnpu Hspa5 Igsf11 Insig1 Insig2 Kdelr1 Kdelr2 Kdelr3 Lgals9 Mdfi Morc3 Mprip Nr5a1 Os9 Pafah1b1 Park7
Pck1 Pex5l Pgr Pink1 Pkp2 Pml Polr2m Rangap1 Rer1 Rit2 Sirt1 Skp1 Sorl1 Sp100 Spout1 Srgn Sufu Sun1 Sun2 Supt7l Syne1 Tacc3 Taf3 Taf8 Tbccd1
Tmed2 Tmem232 Tnrc6a Topors Tspo Txn1 Uvrag
